GO term: neurotransmitter receptor localization to postsynaptic specialization membrane
Species: Homo sapiens
Database: Gene Ontology annotations
Description: A process in which a neurotransmitter is transported to, or maintained in, a location within the membrane adjacent to a postsynaptic specialization (e.g. postsynaptic density).
Identifier: GO:0099645
Synonyms: neurotransmitter receptor localisation in postsynaptic specialization membrane
Parent terms: is a protein-containing complex localization; is a receptor localization to synapse; is a regulation of postsynaptic membrane neurotransmitter receptor levels; is a protein localization to postsynaptic specialization membrane
Aspect: biological process
Evidence codes: IBA biological aspect of ancestor; IEA electronic annotation

Genes annotated directly (2):
- NETO1 (neuropilin and tolloid like 1): involved in, IBA; IEA
- NETO2 (neuropilin and tolloid like 2): involved in, IBA; IEA

Genes annotated directly: involved in, IEA (18):
- C1QL2 (complement C1q like 2)
- C1QL3 (complement C1q like 3)
- CACNG2 (calcium voltage-gated channel auxiliary subunit gamma 2)
- CACNG3 (calcium voltage-gated channel auxiliary subunit gamma 3)
- CACNG7 (calcium voltage-gated channel auxiliary subunit gamma 7)
- CNIH3 (cornichon family AMPA receptor auxiliary protein 3)
- DLG1 (discs large MAGUK scaffold protein 1)
- DLG2 (discs large MAGUK scaffold protein 2)
- DLG4 (discs large MAGUK scaffold protein 4)
- ERBB2 (erb-b2 receptor tyrosine kinase 2)
- ERBB4 (erb-b2 receptor tyrosine kinase 4)
- GIT1 (GIT ArfGAP 1)
- GPHN (gephyrin)
- LGI1 (leucine rich glioma inactivated 1)
- LHFPL4 (LHFPL tetraspan subfamily member 4)
- NPTX1 (neuronal pentraxin 1)
- RAPSN (receptor associated protein of the synapse)
- VWC2 (von Willebrand factor C domain containing 2)
